# Epithelial cell, Esophagus

Organism: Homo sapiens
Source: CellMarker 2.0
Tissue: Esophagus
Condition: normal

Marker genes (2):
- KRT13 (keratin 13): experiment (PMID 34192657)
- SPRR3 (small proline rich protein 3): experiment (PMID 34192657)

Cell Ontology: CL:0000066
Papers: Dissecting the single-cell transcriptome network underlying esophagus non-malignant tissues and esophageal squamous cell carcinoma. EBioMedicine 2021 (PMID 34192657)
